# mitotic DNA replication lagging strand elongation

Organism: Candidozyma auris
Source: Gene Ontology annotations
Aspect: biological process
Evidence codes: IEA electronic annotation

Any lagging strand elongation that is involved in mitotic cell cycle DNA replication.

Genes annotated directly (2):
- B9J08_005241: acts upstream of or within, IEA
- B9J08_001960: acts upstream of or within, IEA

Identifier: GO:1903459
Synonyms: lagging strand elongation involved in DNA replication involved in S phase involved in mitotic cell cycle; lagging strand elongation involved in DNA replication involved in S-phase involved in mitotic cell cycle; lagging strand elongation involved in mitotic DNA replication; lagging strand elongation involved in mitotic nuclear cell cycle DNA replication
Parent terms: is a lagging strand elongation; is a DNA strand elongation involved in mitotic DNA replication
